Organism: Mus musculus
Source: Enrichr library MGI Mammalian Phenotype Level 4 2024
Set type: genes associated with a phenotype
Resource: http://www.informatics.jax.org/

Genes (73):
- Aurka (aurora kinase A)
- Aurkb (aurora kinase B)
- Brap (BRCA1 associated protein)
- Brca2 (breast cancer 2, early onset)
- Btrc (beta-transducin repeat containing protein)
- Bub1 (BUB1, mitotic checkpoint serine/threonine kinase)
- Bub1b (BUB1B, mitotic checkpoint serine/threonine kinase)
- Bub3 (BUB3 mitotic checkpoint protein)
- Cd79a (CD79A antigen (immunoglobulin-associated alpha))
- Cdc20 (cell division cycle 20)
- Cdc25a (cell division cycle 25A)
- Cdca8 (cell division cycle associated 8)
- Cdk5rap2 (CDK5 regulatory subunit associated protein 2)
- Cenpa (centromere protein A)
- Cenpc1 (centromere protein C1)
- Cenpe (centromere protein E)
- Cep135 (centrosomal protein 135)
- Cep63 (centrosomal protein 63)
- Chfr (checkpoint with forkhead and ring finger domains)
- Cimap3 (ciliary microtubule associated protein 3)
- Col1a1 (collagen, type I, alpha 1)
- Cpap (centrosome assembly and centriole elongation protein)
- Ctnnd1 (catenin delta 1)
- Dido1 (death inducer-obliterator 1)
- Dnttip1 (deoxynucleotidyltransferase, terminal, interacting protein 1)
- Dync1h1 (dynein cytoplasmic 1 heavy chain 1)
- E4f1 (E4F transcription factor 1)
- Egr1 (early growth response 1)
- Eif6 (eukaryotic translation initiation factor 6)
- Esco2 (establishment of sister chromatid cohesion N-acetyltransferase 2)
- Fbxo5 (F-box protein 5)
- Fzr1 (fizzy and cell division cycle 20 related 1)
- Gadd45a (growth arrest and DNA-damage-inducible 45 alpha)
- Gfi1 (growth factor independent 1 transcription repressor)
- Gmnn (geminin)
- Hat1 (histone aminotransferase 1)
- Hnrnpa3 (heterogeneous nuclear ribonucleoprotein A3)
- Rif1 (replication timing regulatory factor 1)
- Katnb1 (katanin p80 (WD40-containing) subunit B 1)
- Kif18a (kinesin family member 18A)
- Kif20b (kinesin family member 20B)
- Klf14 (Kruppel-like transcription factor 14)
- Lats1 (large tumor suppressor)
- Lats2 (large tumor suppressor 2)
- Lmna (lamin A)
- Mad2l1 (MAD2 mitotic arrest deficient-like 1)
- Mcph1 (microcephaly, primary autosomal recessive 1)
- Mideas (mitotic deacetylase associated SANT domain protein)
- Mis18a (MIS18 kinetochore protein A)
- Ncaph2 (non-SMC condensin II complex, subunit H2)
- Nek7 (NIMA (never in mitosis gene a)-related expressed kinase 7)
- Nsmce2 (NSE2/MMS21 homolog, SMC5-SMC6 complex SUMO ligase)
- Nusap1 (nucleolar and spindle associated protein 1)
- Oga (O-GlcNAcase)
- Paxip1 (PAX interacting (with transcription-activation domain) protein 1)
- Pds5a (PDS5 cohesin associated factor A)
- Pds5b (PDS5 cohesin associated factor B)
- Plk4 (polo like kinase 4)
- Primpol (primase and polymerase (DNA-directed))
- Rae1 (ribonucleic acid export 1)
- Ranbp2 (RAN binding protein 2)
- Rb1 (RB transcriptional corepressor 1)
- Rtel1 (regulator of telomere elongation helicase 1)
- Sirt2 (sirtuin 2)
- Smarca1 (SNF2 related chromatin remodeling ATPase 1)
- Spart (spartin)
- Stag1 (STAG1 cohesin complex component)
- Tacc3 (transforming, acidic coiled-coil containing protein 3)
- Tdp2 (tyrosyl-DNA phosphodiesterase 2)
- Topors (topoisomerase I binding, arginine/serine-rich)
- Ttyh1 (tweety family member 1)
- Wdr62 (WD repeat domain 62)
- Zcchc8 (zinc finger, CCHC domain containing 8)

Set: Abnormal Mitosis MP:0004046
